TNIP2 (Homo sapiens): relations recorded in curated interaction databases (part 1 of 2)

TNIP2 interacts with AASS (BioGRID) [PMID 27609421]; ABHD17C (BioGRID) [PMID 27609421]; ABR (BioGRID) [PMID 27609421]; ACAA2 (BioGRID) [PMID 27609421]; ACAT1 (BioGRID) [PMID 27609421]; ACIN1 (BioGRID) [PMID 27609421]; ACLY (BioGRID) [PMID 27609421]; ACTA1 (BioGRID) [PMID 27609421]; ACTB (BioGRID) [PMID 27609421]; ACTN4 (BioGRID) [PMID 27609421]; ACTR1A (BioGRID) [PMID 27609421]; ADGRG2 (BioGRID) [PMID 27609421]; ADGRL2 (BioGRID) [PMID 27609421]; ADRM1 (BioGRID) [PMID 27609421]; AFG2A (BioGRID) [PMID 27609421]; AFG2B (BioGRID) [PMID 27609421]; AGPAT5 (BioGRID) [PMID 27609421]; AIFM1 (BioGRID) [PMID 27609421]; AKAP8 (BioGRID) [PMID 27609421]; AKIRIN2 (BioGRID) [PMID 27609421]; ALKAL1 (BioGRID) [PMID 27609421]; ALYREF (BioGRID) [PMID 27609421]; AMOT (IntAct/BioGRID) [PMID 27609421, 30561431]; AMOTL1 (IntAct/BioGRID) [PMID 27609421, 30561431]; AMOTL2 (BioGRID) [PMID 27609421].
TNIP2 interacts with ANKLE2 (BioGRID) [PMID 27609421]; ANKRD11 (BioGRID) [PMID 27609421]; ANP32A (BioGRID) [PMID 27609421]; ANP32B (BioGRID) [PMID 27609421]; APBA2 (BioGRID) [PMID 27609421]; APP (BioGRID) [PMID 21832049]; ARHGAP21 (BioGRID) [PMID 27609421]; ARID1B (BioGRID) [PMID 27609421]; ARID4B (BioGRID) [PMID 27609421]; ARPC1A (BioGRID) [PMID 27609421]; ARPC2 (BioGRID) [PMID 27609421]; ARPC5L (BioGRID) [PMID 27609421]; ASXL1 (BioGRID) [PMID 27609421]; ATAD3A (BioGRID) [PMID 27609421]; ATAD3B (BioGRID) [PMID 27609421]; ATF7IP (BioGRID) [PMID 27609421]; ATG9A (BioGRID) [PMID 27609421]; ATP1A1 (BioGRID) [PMID 27609421]; ATP5F1B (BioGRID) [PMID 27609421]; ATP5IF1 (BioGRID) [PMID 27609421]; ATP5ME (BioGRID) [PMID 27609421]; ATP5PD (BioGRID) [PMID 27609421]; ATP5PF (BioGRID) [PMID 27609421]; ATP6V0D1 (BioGRID) [PMID 27609421]; ATP6V1B2 (BioGRID) [PMID 27609421].
TNIP2 interacts with ATXN2 (BioGRID) [PMID 27609421]; ATXN2L (BioGRID) [PMID 27609421]; AUTS2 (BioGRID) [PMID 27609421]; AXIN1 (BioGRID) [PMID 27609421]; B3GNT2 (BioGRID) [PMID 27609421]; BAG2 (BioGRID) [PMID 27609421]; BAG4 (IntAct/BioGRID) [PMID 27609421, 30561431]; BAG6 (BioGRID) [PMID 27609421]; BAIAP2 (BioGRID) [PMID 27609421]; BASP1 (BioGRID) [PMID 27609421]; BBC3 (BioGRID) [PMID 27609421]; BCAR1 (BioGRID) [PMID 27609421]; BCL2 (BioGRID) [PMID 27609421]; BCL2L1 (BioGRID) [PMID 27609421]; BCL2L11 (BioGRID) [PMID 27609421]; BCL2L12 (BioGRID) [PMID 27609421]; BCLAF1 (BioGRID) [PMID 27609421]; BCOR (BioGRID) [PMID 27609421]; BEND7 (BioGRID) [PMID 27609421]; BHLHE40 (BioGRID) [PMID 27609421]; BIRC2 (IntAct/BioGRID) [PMID 27609421, 30561431]; BLTP1 (BioGRID) [PMID 27609421]; BNIP1 (BioGRID) [PMID 27609421]; BRD7 (BioGRID) [PMID 27609421, 30940648]; BTBD9 (BioGRID) [PMID 27609421].
TNIP2 interacts with BZW2 (BioGRID) [PMID 27609421]; C15orf61 (BioGRID) [PMID 27609421]; C1QBP (BioGRID) [PMID 27609421]; C1orf52 (BioGRID) [PMID 27609421]; C2orf76 (BioGRID) [PMID 27609421]; C5orf24 (BioGRID) [PMID 27609421]; C9orf78 (BioGRID) [PMID 27609421]; C9orf85 (BioGRID) [PMID 27609421]; CACNA1C (IntAct/BioGRID) [PMID 21653829]; CAD (BioGRID) [PMID 27609421]; CALCB (BioGRID) [PMID 27609421]; CALM1 (BioGRID) [PMID 27609421]; CALM2 (BioGRID) [PMID 27609421]; CALM3 (BioGRID) [PMID 27609421]; CALML5 (BioGRID) [PMID 27609421]; CAMSAP1 (BioGRID) [PMID 27609421]; CAPN1 (IntAct/BioGRID) [PMID 30561431]; CAPZA1 (BioGRID) [PMID 27609421]; CAPZA2 (BioGRID) [PMID 27609421]; CASC3 (BioGRID) [PMID 27609421]; CASP8AP2 (BioGRID) [PMID 27609421]; CBLL1 (BioGRID) [PMID 27609421]; CBX3 (BioGRID) [PMID 27609421]; CBY1 (BioGRID) [PMID 27609421]; CCDC120 (BioGRID) [PMID 27609421].
TNIP2 interacts with CCDC34 (BioGRID) [PMID 27609421]; CCDC40 (IntAct/BioGRID) [PMID 28514442, 33961781]; CCDC47 (BioGRID) [PMID 27609421]; CCDC59 (BioGRID) [PMID 27609421]; CCDC6 (BioGRID) [PMID 27609421]; CCDC97 (BioGRID) [PMID 27609421]; CCNB1 (BioGRID) [PMID 27609421]; CCNE1 (BioGRID) [PMID 27609421]; CCSAP (BioGRID) [PMID 27609421]; CCT2 (BioGRID) [PMID 27609421]; CCT3 (BioGRID) [PMID 27609421]; CCT5 (BioGRID) [PMID 27609421]; CCT7 (BioGRID) [PMID 27609421]; CCT8 (BioGRID) [PMID 27609421]; CD82 (IntAct/BioGRID) [PMID 30561431]; CDC20 (BioGRID) [PMID 27609421]; CDCA8 (BioGRID) [PMID 27609421]; CDK1 (BioGRID) [PMID 27609421]; CDK5R1 (BioGRID) [PMID 27609421]; CDK5RAP2 (BioGRID) [PMID 27609421]; CDKN1A (BioGRID) [PMID 21988832]; CEBPB (BioGRID) [PMID 27609421]; CENPC (BioGRID) [PMID 27609421]; CEP131 (BioGRID) [PMID 27609421]; CEP164 (IntAct/BioGRID) [PMID 30561431].
TNIP2 interacts with CEP44 (BioGRID) [PMID 27609421]; CEP85 (BioGRID) [PMID 27609421]; CEPT1 (BioGRID) [PMID 27609421]; CFL1 (BioGRID) [PMID 27609421]; CHCHD7 (BioGRID) [PMID 27609421]; CHERP (BioGRID) [PMID 27609421]; CHMP2B (BioGRID) [PMID 27609421]; CHMP4B (BioGRID) [PMID 27609421]; CHUK (IntAct/BioGRID/HPRD) [PMID 14743216, 21784860, 30561431]; CIBAR1 (BioGRID) [PMID 27609421]; CIP2A (BioGRID) [PMID 27609421]; CKB (BioGRID) [PMID 27609421]; CLK1 (BioGRID) [PMID 26167880]; CLK3 (BioGRID) [PMID 27609421]; CLTC (BioGRID) [PMID 27609421]; CMC2 (BioGRID) [PMID 27609421]; CMTM8 (BioGRID) [PMID 27609421]; CNIH4 (BioGRID) [PMID 27609421]; CNN3 (BioGRID) [PMID 27609421]; CNST (BioGRID) [PMID 27609421]; COA8 (BioGRID) [PMID 27609421]; COG7 (BioGRID) [PMID 27609421]; COL18A1 (BioGRID) [PMID 27609421]; COLGALT1 (BioGRID) [PMID 27609421]; COPB2 (HPRD) [PMID 14743216].
TNIP2 interacts with COPE (BioGRID) [PMID 27609421]; COX11 (BioGRID) [PMID 27609421]; COX6B1 (BioGRID) [PMID 27609421]; COX7A2 (BioGRID) [PMID 27609421]; CPNE2 (BioGRID) [PMID 27609421]; CPNE8 (BioGRID) [PMID 27609421]; CPSF1 (BioGRID) [PMID 27609421]; CPSF2 (BioGRID) [PMID 27609421]; CPSF3 (BioGRID) [PMID 27609421]; CPSF4 (BioGRID) [PMID 27609421]; CPSF6 (BioGRID) [PMID 27609421]; CPSF7 (BioGRID) [PMID 27609421]; CRTAP (BioGRID) [PMID 27609421]; CSNK1D (IntAct/BioGRID) [PMID 30561431]; CSNK2B (BioGRID) [PMID 27609421]; CSTA (BioGRID) [PMID 27609421]; CSTB (BioGRID) [PMID 27609421]; CSTF1 (BioGRID) [PMID 27609421]; CSTF2 (BioGRID) [PMID 27609421]; CSTF2T (BioGRID) [PMID 27609421]; CSTF3 (BioGRID) [PMID 27609421]; CTDSP2 (BioGRID) [PMID 27609421]; CTNND1 (BioGRID) [PMID 27609421]; CTSL (BioGRID) [PMID 27609421]; CTTN (BioGRID) [PMID 27609421].
TNIP2 interacts with CUL1 (BioGRID) [PMID 27609421]; CUL3 (BioGRID) [PMID 27609421]; CUTA (BioGRID) [PMID 27609421]; CWC15 (BioGRID) [PMID 27609421]; CWC27 (BioGRID) [PMID 27609421]; CYTH1 (BioGRID) [PMID 27609421]; DACH1 (BioGRID) [PMID 27609421]; DAG1 (BioGRID) [PMID 27609421]; DAPK1 (BioGRID) [PMID 27609421]; DAXX (BioGRID) [PMID 27609421]; DCAF7 (BioGRID) [PMID 27609421]; DCD (BioGRID) [PMID 27609421]; DCP1A (BioGRID) [PMID 27609421]; DCP1B (BioGRID) [PMID 27609421]; DCTN1 (BioGRID) [PMID 27609421]; DCTN2 (BioGRID) [PMID 27609421]; DDAH2 (BioGRID) [PMID 27609421]; DDX1 (BioGRID) [PMID 27609421]; DDX17 (BioGRID) [PMID 27609421]; DDX28 (BioGRID) [PMID 27609421]; DDX39B (BioGRID) [PMID 27609421]; DDX3X (BioGRID/HPRD) [PMID 14743216, 27609421]; DDX5 (BioGRID) [PMID 27609421]; DENR (BioGRID) [PMID 27609421]; DEPDC7 (BioGRID) [PMID 27609421].
TNIP2 interacts with DGUOK (BioGRID) [PMID 27609421]; DHFR (IntAct/BioGRID) [PMID 30561431]; DHX15 (BioGRID) [PMID 27609421]; DHX30 (BioGRID) [PMID 27609421]; DHX32 (BioGRID) [PMID 27609421]; DHX9 (BioGRID) [PMID 27609421]; DIABLO (BioGRID) [PMID 27609421]; DKK3 (IntAct/BioGRID) [PMID 28514442, 33961781]; DLL1 (BioGRID) [PMID 27609421]; DLST (BioGRID) [PMID 27609421]; DNAAF8 (IntAct/BioGRID) [PMID 28514442, 33961781]; DNAJA1 (BioGRID) [PMID 27609421]; DNAJA2 (BioGRID) [PMID 27609421]; DNMT1 (BioGRID) [PMID 27609421]; DOCK7 (BioGRID) [PMID 27609421]; DTNA (IntAct/BioGRID) [PMID 30561431]; DUSP16 (BioGRID) [PMID 27609421]; DYNC1I2 (BioGRID) [PMID 27609421]; DYNC1LI1 (BioGRID) [PMID 27609421]; DYNLL1 (BioGRID) [PMID 27609421]; DYNLRB1 (BioGRID) [PMID 27609421]; E2F3 (BioGRID) [PMID 27609421]; EBI3 (BioGRID) [PMID 27609421]; EBNA1BP2 (BioGRID) [PMID 27609421]; ECHS1 (BioGRID) [PMID 27609421].
TNIP2 interacts with ECI1 (BioGRID) [PMID 27609421]; ECI2 (BioGRID) [PMID 27609421]; EDC3 (BioGRID) [PMID 27609421]; EEF1A1 (BioGRID) [PMID 27609421]; EEF1B2 (BioGRID) [PMID 27609421]; EEF1D (BioGRID) [PMID 27609421]; EEF1G (BioGRID) [PMID 27609421]; EFNA1 (BioGRID) [PMID 27609421]; EHMT1 (BioGRID) [PMID 27609421]; EIF1 (BioGRID) [PMID 27609421]; EIF1AX (BioGRID) [PMID 27609421]; EIF1B (BioGRID) [PMID 27609421]; EIF2AK4 (BioGRID) [PMID 27609421]; EIF2D (BioGRID) [PMID 27609421]; EIF2S1 (BioGRID) [PMID 27609421]; EIF2S2 (BioGRID) [PMID 27609421]; EIF3I (BioGRID) [PMID 27609421]; EIF3K (IntAct/BioGRID) [PMID 30561431]; EIF4A3 (BioGRID) [PMID 27609421]; EIF4B (BioGRID) [PMID 27609421]; EIF4G1 (BioGRID) [PMID 27609421]; EIF4H (BioGRID) [PMID 27609421]; EIF5A (BioGRID) [PMID 27609421]; ELAVL1 (BioGRID) [PMID 27609421]; ELOA (BioGRID) [PMID 27609421].
TNIP2 interacts with ELOB (BioGRID) [PMID 27609421]; EMC8 (BioGRID) [PMID 27609421]; EMILIN1 (IntAct/BioGRID) [PMID 28514442, 33961781]; EMILIN2 (IntAct/BioGRID) [PMID 30561431]; EN2 (BioGRID) [PMID 27609421]; ENOX1 (BioGRID) [PMID 27609421]; ENOX2 (BioGRID) [PMID 27609421]; ENTR1 (IntAct/BioGRID) [PMID 27609421, 30561431]; ENY2 (BioGRID) [PMID 27609421]; EP300 (BioGRID) [PMID 21988832]; EPB41L3 (BioGRID) [PMID 27609421]; ERH (BioGRID) [PMID 27609421]; ETFA (BioGRID) [PMID 27609421]; EWSR1 (BioGRID) [PMID 27609421]; EXT1 (BioGRID) [PMID 27609421]; EZH2 (BioGRID) [PMID 27609421]; FAM131B (BioGRID) [PMID 27609421]; FAM135A (BioGRID) [PMID 27609421]; FAM171A1 (BioGRID) [PMID 27609421]; FAM200B (BioGRID) [PMID 27609421]; FAM221A (BioGRID) [PMID 27609421]; FAM50A (BioGRID) [PMID 27609421]; FAM98A (BioGRID) [PMID 27609421]; FAR1 (BioGRID) [PMID 27609421]; FASN (BioGRID) [PMID 27609421].
TNIP2 interacts with FBXL12 (BioGRID) [PMID 27609421]; FBXO25 (BioGRID) [PMID 23940030]; FECH (BioGRID) [PMID 27609421]; FIP1L1 (BioGRID) [PMID 27609421]; FLNA (BioGRID/HPRD) [PMID 12753905, 27609421]; FLOT1 (BioGRID) [PMID 27609421]; FLOT2 (BioGRID) [PMID 27609421]; FMR1 (BioGRID) [PMID 27609421]; FOXD1 (BioGRID) [PMID 27609421]; FOXF2 (BioGRID) [PMID 27609421]; FOXG1 (BioGRID) [PMID 27609421]; FUBP1 (BioGRID) [PMID 27609421]; FUBP3 (IntAct/BioGRID) [PMID 27609421, 30561431]; FXR2 (IntAct/BioGRID) [PMID 21653829]; FYCO1 (BioGRID) [PMID 27609421]; GAPDH (BioGRID) [PMID 27609421]; GARRE1 (BioGRID) [PMID 29395067]; GAS1 (BioGRID) [PMID 27609421]; GATA2 (BioGRID) [PMID 27609421]; GFI1 (BioGRID) [PMID 27609421]; GIGYF2 (BioGRID) [PMID 27609421]; GLG1 (HPRD) [PMID 14743216]; GLO1 (BioGRID) [PMID 27609421]; GLRB (BioGRID) [PMID 27609421]; GLUD1 (BioGRID) [PMID 27609421].
TNIP2 interacts with GNA12 (BioGRID) [PMID 27609421]; GNAS (BioGRID) [PMID 27609421]; GNB1 (BioGRID) [PMID 27609421]; GNB2 (BioGRID) [PMID 27609421]; GNGT1 (BioGRID) [PMID 27609421]; GOLGA7 (BioGRID) [PMID 27609421]; GOLIM4 (BioGRID) [PMID 27609421]; GOLPH3 (IntAct/BioGRID) [PMID 30561431]; GOT2 (BioGRID) [PMID 27609421]; GPBP1 (BioGRID) [PMID 27609421]; GPI (BioGRID) [PMID 27609421]; GPKOW (BioGRID) [PMID 27609421]; GPX1 (BioGRID) [PMID 27609421]; GRIP1 (BioGRID) [PMID 27609421]; GRWD1 (BioGRID) [PMID 27609421]; GSKIP (BioGRID) [PMID 27609421]; GTF2I (HPRD) [PMID 14743216]; GTF3C6 (BioGRID) [PMID 27609421]; GUCY1B1 (BioGRID) [PMID 27609421]; H2BC3 (BioGRID) [PMID 27609421]; HADHA (BioGRID) [PMID 27609421]; HDDC2 (BioGRID) [PMID 27609421]; HELZ (BioGRID) [PMID 27609421]; HERC2 (BioGRID) [PMID 27609421]; HES1 (BioGRID) [PMID 27609421].
TNIP2 interacts with HINT1 (BioGRID) [PMID 27609421]; HMGB1 (BioGRID) [PMID 27609421]; HMGB2 (BioGRID) [PMID 27609421]; HNRNPA0 (BioGRID) [PMID 27609421]; HNRNPA1 (BioGRID) [PMID 27609421]; HNRNPA2B1 (BioGRID) [PMID 27609421]; HNRNPA3 (BioGRID) [PMID 27609421]; HNRNPAB (BioGRID) [PMID 27609421]; HNRNPC (BioGRID) [PMID 27609421]; HNRNPDL (BioGRID) [PMID 27609421]; HNRNPF (BioGRID) [PMID 27609421]; HNRNPH1 (BioGRID) [PMID 26760575, 27609421]; HNRNPH2 (BioGRID) [PMID 27609421]; HNRNPH3 (BioGRID) [PMID 27609421]; HNRNPL (BioGRID) [PMID 27609421]; HNRNPM (BioGRID) [PMID 27609421]; HNRNPR (BioGRID) [PMID 27609421]; HNRNPUL1 (BioGRID) [PMID 27609421]; HOXC6 (BioGRID) [PMID 27609421]; HOXD11 (BioGRID) [PMID 27609421]; HS3ST3A1 (BioGRID) [PMID 27609421]; HSBP1L1 (BioGRID) [PMID 27609421]; HSP90AA1 (BioGRID) [PMID 27609421]; HSP90AB1 (BioGRID) [PMID 27609421]; HSP90B1 (BioGRID) [PMID 27609421].
TNIP2 interacts with HSPA1A (BioGRID) [PMID 27609421]; HSPA1B (BioGRID) [PMID 27609421]; HSPA4 (BioGRID) [PMID 27609421]; HSPA7 (BioGRID) [PMID 27609421]; HSPBP1 (BioGRID) [PMID 27609421]; HSPE1 (BioGRID) [PMID 27609421]; HSPH1 (BioGRID) [PMID 27609421]; HTRA2 (BioGRID) [PMID 27609421]; ID2 (BioGRID) [PMID 27609421]; ID3 (BioGRID) [PMID 27609421]; IGF2BP1 (BioGRID) [PMID 27609421]; IGF2BP2 (BioGRID) [PMID 27609421]; IGF2BP3 (BioGRID) [PMID 27609421]; IKBKB (IntAct/BioGRID) [PMID 21784860, 30561431]; IKBKG (IntAct/BioGRID/HPRD) [PMID 14653779, 14743216, 21988832, 30561431]; ILF2 (BioGRID) [PMID 27609421]; IMPDH2 (BioGRID) [PMID 27609421]; IQGAP2 (HPRD) [PMID 14743216]; IRAK1 (BioGRID) [PMID 27609421]; IRS4 (BioGRID) [PMID 27609421]; IRX3 (BioGRID) [PMID 27609421]; ITCH (BioGRID) [PMID 27609421]; ITPRID2 (BioGRID) [PMID 27609421]; JUN (BioGRID) [PMID 27609421]; JUNB (BioGRID) [PMID 27609421].
TNIP2 interacts with KARS1 (BioGRID) [PMID 27609421]; KCTD10 (BioGRID) [PMID 27609421]; KCTD2 (BioGRID) [PMID 27609421]; KGD4 (BioGRID) [PMID 27609421]; KHDRBS1 (BioGRID) [PMID 27609421]; KHSRP (BioGRID) [PMID 27609421]; KIAA1671 (IntAct/BioGRID) [PMID 30561431]; KIF20A (BioGRID) [PMID 27609421]; KIN (BioGRID) [PMID 27609421]; KLHL2 (BioGRID) [PMID 27609421]; KMT5A (BioGRID) [PMID 27609421]; KNSTRN (BioGRID) [PMID 27609421]; KPNA3 (BioGRID/HPRD) [PMID 14743216, 27609421]; KPNB1 (BioGRID) [PMID 27609421]; KRT1 (BioGRID) [PMID 27609421]; KRT10 (BioGRID) [PMID 27609421]; KRT14 (BioGRID) [PMID 27609421]; KRT19 (BioGRID) [PMID 27609421, 34079125]; KRT27 (BioGRID) [PMID 33961781]; KRT31 (BioGRID) [PMID 27609421]; KRT34 (BioGRID) [PMID 27609421]; KRT5 (BioGRID) [PMID 27609421]; KRT6A (BioGRID) [PMID 27609421]; KRT8 (BioGRID) [PMID 27609421]; KRT86 (BioGRID) [PMID 27609421].
TNIP2 interacts with KRT9 (BioGRID) [PMID 27609421]; KTN1 (BioGRID) [PMID 27609421]; LACTB (BioGRID) [PMID 27609421]; LAMA4 (IntAct/BioGRID) [PMID 30561431]; LARP1 (BioGRID) [PMID 27609421]; LASP1 (BioGRID) [PMID 27609421]; LDB1 (BioGRID) [PMID 27609421]; LDHA (BioGRID) [PMID 27609421]; LEF1 (BioGRID) [PMID 27609421]; LGALS3BP (BioGRID) [PMID 27609421]; LIN52 (BioGRID) [PMID 27609421]; LMAN2 (BioGRID) [PMID 27609421]; LMNB1 (BioGRID) [PMID 27609421]; LRP5 (BioGRID) [PMID 27609421]; LSM8 (BioGRID) [PMID 27609421]; LSR (BioGRID) [PMID 27609421]; LTBP4 (BioGRID) [PMID 27609421]; LUC7L3 (BioGRID) [PMID 27609421]; LURAP1 (BioGRID) [PMID 33961781]; LYZ (BioGRID) [PMID 27609421]; LZTS2 (BioGRID) [PMID 27609421]; LZTS3 (BioGRID) [PMID 27609421]; MAGED1 (BioGRID) [PMID 27609421]; MAGOH (BioGRID) [PMID 27609421]; MAP3K21 (BioGRID) [PMID 27609421].
TNIP2 interacts with MAP3K8 (IntAct/DIP/BioGRID/HPRD) [PMID 14743216, 15169888, 25852190, 29084252]; MAPK1 (BioGRID) [PMID 21988832]; MARCKSL1 (BioGRID) [PMID 27609421]; MARK1 (BioGRID) [PMID 27609421]; MATR3 (BioGRID) [PMID 27609421]; MBNL2 (BioGRID) [PMID 27609421]; MBTPS1 (BioGRID) [PMID 27609421]; MCM10 (BioGRID) [PMID 27609421]; MCM2 (BioGRID) [PMID 27609421]; MCM3 (BioGRID) [PMID 27609421]; MEAK7 (IntAct/BioGRID) [PMID 30561431]; MECOM (BioGRID) [PMID 27609421]; MED10 (BioGRID) [PMID 27609421]; MED11 (BioGRID) [PMID 27609421]; MED13 (BioGRID) [PMID 27609421]; MED30 (BioGRID) [PMID 27609421]; MED8 (BioGRID) [PMID 27609421]; MERTK (BioGRID) [PMID 27609421]; MFHAS1 (BioGRID) [PMID 27609421]; MFSD14A (BioGRID) [PMID 27609421]; MIF (BioGRID) [PMID 27609421]; MIPOL1 (BioGRID) [PMID 27609421]; MIR17HG (BioGRID) [PMID 27609421]; MKNK1 (BioGRID) [PMID 21988832]; MKRN2 (IntAct/BioGRID) [PMID 30561431].
TNIP2 interacts with MLF1 (IntAct/BioGRID) [PMID 30561431]; MMD (BioGRID) [PMID 27609421]; MNX1 (BioGRID) [PMID 27609421]; MOV10 (BioGRID) [PMID 27609421]; MOXD1 (IntAct/BioGRID) [PMID 30561431]; MPHOSPH10 (BioGRID) [PMID 27609421]; MPRIP (BioGRID) [PMID 27609421]; MRFAP1L1 (BioGRID) [PMID 27609421]; MRPL12 (BioGRID) [PMID 27609421]; MRPL18 (BioGRID) [PMID 27609421]; MRPL34 (BioGRID) [PMID 27609421]; MRPL4 (BioGRID) [PMID 27609421]; MRPL44 (BioGRID) [PMID 27609421]; MRPL50 (BioGRID) [PMID 27609421]; MRPS28 (BioGRID) [PMID 27609421]; MSL1 (BioGRID) [PMID 27609421]; MT2A (BioGRID) [PMID 27609421]; MTCL1 (BioGRID) [PMID 27609421]; MTERF3 (BioGRID) [PMID 27609421]; MTHFD1 (BioGRID) [PMID 27609421]; MTRFR (BioGRID) [PMID 27609421]; MVB12A (BioGRID) [PMID 27609421]; MVB12B (BioGRID) [PMID 27609421]; MYC (BioGRID) [PMID 27609421]; MYH10 (BioGRID) [PMID 27609421].
TNIP2 interacts with MYL9 (HPRD) [PMID 14743216]; MYLIP (BioGRID) [PMID 27609421]; MYO9B (BioGRID) [PMID 27609421]; NAP1L1 (BioGRID) [PMID 27609421]; NAP1L3 (BioGRID) [PMID 27609421]; NCAPD2 (BioGRID) [PMID 27609421]; NCAPH (BioGRID) [PMID 27609421]; NCBP1 (BioGRID) [PMID 27609421]; NCBP2 (BioGRID) [PMID 27609421]; NCK2 (BioGRID) [PMID 27609421]; NCKAP5L (IntAct/BioGRID) [PMID 27609421, 30561431]; NCL (BioGRID) [PMID 27609421]; NCOA1 (BioGRID) [PMID 27609421]; NCOA2 (BioGRID) [PMID 27609421]; NCOR2 (BIND/BioGRID) [PMID 15604093]; NCS1 (IntAct/BioGRID) [PMID 30561431]; NDFIP2 (BioGRID) [PMID 27609421]; NDNF (IntAct/BioGRID) [PMID 30561431]; NDUFA5 (BioGRID) [PMID 27609421]; NDUFB6 (BioGRID) [PMID 27609421]; NDUFC1 (BioGRID) [PMID 27609421]; NDUFS1 (BioGRID) [PMID 27609421]; NDUFS3 (BioGRID) [PMID 27609421]; NDUFS8 (BioGRID) [PMID 27609421]; NEFL (BioGRID) [PMID 27609421].
TNIP2 interacts with NET1 (BioGRID) [PMID 27609421]; NF2 (IntAct/BioGRID) [PMID 30561431]; NFKB1 (IntAct/DIP/BioGRID/HPRD) [PMID 14743216, 15169888, 21988832, 25609649, 27609421, 29084252 and 1 more]; NFKB2 (IntAct/DIP/BioGRID/HPRD) [PMID 14743216, 27609421]; NFKBIA (BioGRID/HPRD) [PMID 14743216, 27609421]; NFKBIB (HPRD) [PMID 14743216]; NFKBIE (HPRD) [PMID 14743216]; NGDN (BioGRID) [PMID 27609421]; NGRN (BioGRID) [PMID 27609421]; NID2 (IntAct/BioGRID) [PMID 30561431]; NINL (BioGRID) [PMID 27609421]; NIPSNAP1 (BioGRID) [PMID 27609421]; NIPSNAP2 (BioGRID) [PMID 27609421]; NKRF (BioGRID) [PMID 27609421]; NONO (BioGRID) [PMID 27609421]; NORAD (BioGRID) [PMID 27609421]; NPRL2 (HPRD) [PMID 14743216]; NR2F1 (BioGRID) [PMID 27609421]; NTPCR (BioGRID) [PMID 27609421]; NUAK1 (BioGRID) [PMID 27609421]; NUCKS1 (BioGRID) [PMID 27609421]; NUDT15 (BioGRID) [PMID 27609421]; NUDT21 (BioGRID) [PMID 27609421]; NUP160 (BioGRID) [PMID 27609421]; NUP37 (BioGRID) [PMID 27609421].